# Griscelli syndrome type 1

Organism: Homo sapiens
Source: Alliance of Genome Resources disease annotations
Evidence codes: IAGP association of genotype and phenotype; IEA electronic annotation

A Griscelli syndrome characterized by silvery gray sheen of the hair, hypopigmentation of the skin and neurological impairment without immunodeficiency that has material basis in mutations in the MYO5A gene on chromosome 15q21.2.

Associated genes (3):
- MYO5A (myosin VA): implicated via orthology, IEA based on MYO4 (Sce), Myo5a (Mmu), hum-2 (Cel) | implicated, IAGP
- MYO5C (myosin VC): implicated via orthology, IEA based on hum-2 (Cel)
- MYO5B (myosin VB): implicated via orthology, IEA based on MYO4 (Sce), hum-2 (Cel)

Identifier: DOID:0060832
Synonyms: Griscelli-Prunieras syndrome type 1; Griscelli-Pruniéras syndrome type 1; Griscelli syndrome, cutaneous and neurological type; Griscelli syndrome, cutaneous and neurologic type; Griscelli syndrome with neurological impairment; Griscelli syndrome with neurologic impairment
Parent terms: is a Griscelli syndrome
